Compound: ML105
Species: Homo sapiens
Database: Probes & Drugs

Targets (11):
- ALDH1A1 (aldehyde dehydrogenase 1 family member A1): biochemical pActivity 4.45
- ALOX15 (arachidonate 15-lipoxygenase): biochemical pActivity 4.6
- CLK4 (CDC like kinase 4): biochemical pActivity 7.2
- CYP1A2 (cytochrome P450 family 1 subfamily A member 2): biochemical pActivity 6.9
- CYP2C19 (cytochrome P450 family 2 subfamily C member 19): biochemical pActivity 5.3
- CYP2D6 (cytochrome P450 family 2 subfamily D member 6 (gene/pseudogene)): biochemical pActivity 5.0
- CYP3A4 (cytochrome P450 family 3 subfamily A member 4): biochemical pActivity 6.0
- FFP: biochemical pActivity 4.15
- HSD17B10 (hydroxysteroid 17-beta dehydrogenase 10): biochemical pActivity 4.65
- MAPK1 (mitogen-activated protein kinase 1): biochemical pActivity 4.8
- RORC (RAR related orphan receptor C): biochemical pActivity 4.95
